Organism: Homo sapiens
Source: DisGeNET, all sources
Class: Neoplastic Process

Score 0.1 to 0.3 (3):
- ERBB2 (erb-b2 receptor tyrosine kinase 2)
- ESR1 (estrogen receptor 1)
- TP53 (tumor protein p53)

Score below 0.1, mostly text-mined (51):
CDKN1B SERPINE1 CTSD JAG1 AKT1 BCL2 BRCA1 CAV1 CEACAM5 CEACAM3 CEACAM7 COX8A DDX1 EGF PTK2B FLNA GSN H2AX IGF1 IRF4 KRT5 EPCAM MT-CO2 MYC PODXL
PPP4C PSG2 PTEN PTGS2 PTK2 SPP1 STAT5A AURKA TP53BP1 TXNRD1 VEGFA VEGFC RGS20 TOB1 CIB1 TXNIP COPS5 BRD4 EMSY NSD1 MARCKSL1 GATM ITIH5 MAGEC3 MIR10B
MTCO2P12

Disease: Node-negative breast cancer
UMLS: C3160889
